# GOBP_CARBOXYLIC_ACID_TRANSMEMBRANE_TRANSPORT

Organism: Mus musculus
Source: MSigDB 2026.2.Mm, GO biological process

carboxylic acid transmembrane transport

Members (168):
Slc25a15, Myc, Slc23a1, Slc23a2, Slc22a2, Slc38a2, Slc1a4, Slc17a8, Slc25a2, Slc11a1, Slc25a35, Slc6a8, Cpt1b, Slc25a20, Thbs1, Slc16a11, Abcb1b, Slc38a11, Slc7a4, Slc25a18, Slc16a4, Slc25a45, Acsl1, Rgs2, Slc16a14,
Slc16a12, Itgb1, Slc7a14, Ucp2, Slc46a1, Mpc2, Mfsd12, Slc38a9, Slc25a38, Slc7a11, Cltrn, Selenon, Slc35d1, Slc6a7, Slc7a9, Slc13a3, Abcc5, Cln3, Lrrc8c, Slc38a8, Abcd1, Slc13a5, Irs2, Slc5a6, Arl6ip1,
Slc13a2, Slc38a5, Slc35d2, Epm2a, Arg2, Emb, Abcc1, Arl6ip5, Ntsr1, Slc7a10, Mpc1, Slc17a5, Tnf, Slc1a3, Slc7a3, Slc36a3, Slc38a1, Ttyh2, Abcb1a, AU018091, Ttyh1, Slc16a9, Sfxn2, Slc7a5, Lrrc8d,
Tmem44, Slc1a7, Prkcd, Slc7a13, Slc25a12, Sfxn1, Akt2, Gfap, Slc16a7, Slc6a14, Ace2, Slc38a10, Slc38a6, Slc6a20a, Lrrc8a, Slc19a1, Slc7a2, Slc1a1, Septin2, Agt, Slc16a3, Slc6a5, Slc5a12, Slc27a1, Sfxn3,
Slc6a9, Slc1a2, Slc25a22, Abcd4, Slc3a2, Cln8, Tspo2, Slc2a1, Ttyh3, Slc5a8, Slc25a11, Slc25a10, Slc36a4, Slc1a6, Slc1a5, Slc6a20b, Slc66a1, Kcnj10, Slc17a7, Slc16a1, Slc36a1, Abcd2, Slc27a5, Slc25a13, Cd36,
Slc25a21, Acacb, Slc25a32, Lrrc8e, Rgs4, Akt1, Acsl6, Grm1, Arg1, Slc38a4, Slc6a17, Slc26a7, Slc43a1, Slc6a13, Slc47a2, Slc7a8, Slc7a12, Slc25a26, Nat3, Nfkbie, Slc7a7, Slc36a2, Slc7a1, Lrrc8b, Per2,
Acsl5, Slc6a15, Slc38a3, Grik1, Slc3a1, Slc15a4, Abcd3, Arhgef11, Gm4984, Slc43a2, Psen1, Lrp2, Slc17a6, Slc25a1, Slc47a1, Cpt2, Slc7a6, Slc25a29

Exact source: GO:1905039
